Organism: Schizosaccharomyces pombe
Source: Gene Ontology annotations
Aspect: biological process
Evidence codes: IEA electronic annotation

Genes annotated directly (1):
- cyr1 (adenylate cyclase): involved in, IEA

GO term: cAMP biosynthetic process
The chemical reactions and pathways resulting in the formation of the nucleotide cAMP (cyclic AMP, adenosine 3',5'-cyclophosphate).
Identifier: GO:0006171
Synonyms: 3',5' cAMP biosynthesis; 3',5' cAMP biosynthetic process; 3',5'-cAMP biosynthesis; 3',5'-cAMP biosynthetic process; adenosine 3',5'-cyclophosphate biosynthesis; adenosine 3',5'-cyclophosphate biosynthetic process
Parent terms: is a purine ribonucleotide biosynthetic process; is a cyclic nucleotide biosynthetic process; is a cAMP metabolic process
